GO term: regulation of establishment or maintenance of bipolar cell polarity regulating cell shape
Species: Candidozyma auris
Database: Gene Ontology annotations
Description: Any process that modulates the frequency, rate or extent of establishment or maintenance of bipolar cell polarity regulating cell shape.
Identifier: GO:2000100
Parent terms: is a regulation of establishment or maintenance of bipolar cell polarity; is a regulation of establishment or maintenance of cell polarity regulating cell shape
Regulates: regulates establishment or maintenance of bipolar cell polarity regulating cell shape
Child terms with annotated genes: regulation of establishment of bipolar cell polarity regulating cell shape (1); positive regulation of establishment or maintenance of bipolar cell polarity regulating cell shape (4)
Aspect: biological process
Evidence codes: IEA electronic annotation

Genes annotated directly: acts upstream of or within, IEA (4):
- B9J08_000822
- B9J08_002053
- B9J08_003241
- TAO3

Further genes annotated to more specific terms (3):
B9J08_000984 B9J08_003868 B9J08_004116
